Organism: Homo sapiens
Source: GeneSigDB
Tissue: Breast
Study organism: Human
Platform: Custom cDNA Array
Source paper: PMID 18316601, Table11

Genes (198):
ABCB1, ABCB10, ABCB6, ABCB9, ABCD4, ACTL6A, ACVR1, ACVRL1, ADRA2C, ARID4A, ASGR1, ATP2A2, BASP1, BCAP31, BCAR1, BCR, BMI1, BRAF, BST2, C3AR1, C5, CACNA2D1, CBLC, CD24P4, CD7,
CD72, CD81, CD83, CDK6, CDKL3, CHEK1, CHUK, COG2, COL4A4, COPB1, COPB2, COPS2, CSF3R, CTBP1, CXCL12, CXCL13, CXCL8, CXCR6, DAB2, DCLK1, DOK1, EGR2, ELF2, ELOB, ENG,
ERBB3, ETV4, ETV6, EVX1, FEN1, FGF18, FGFR1, FKBP1A, FXR1, FYB1, GABRP, GALNT3, GCGR, GPR19, GRIN1, GRM3, GTF2E2, GTF2H2, GUCY1A1, H3-3B, HCN4, HDLBP, HIPK3, HLA-C, HLA-DPA1,
HLTF, HMGA2, HOXD9, IFNGR1, IGF1R, IGF2, IGFBP3, IKBKE, IL1R1, IL1R2, INSL4, IRF5, IRX5, ITPR2, JUN, KAT2B, KCNA4, KCNE5, KLF2, KMT2A, LAG3, LHX6, LILRA4, LRP3, LRRN2,
LSM4, LY96, MAP2K4, MAP3K5, MATK, MECOM, MED12, MED16, MEF2C, MFAP4, MLLT10, MYOG, NBN, NECTIN1, NEK1, NFAT5, NFATC3, NPR3, NR4A2, NRXN3, OXA1L, P2RX5, P2RX6, PAEP, PAM,
PARN, PDYN, PLK1, PLXNC1, POLR2L, POU6F2, PRR4, PSD, PTAFR, PTPRC, RFX3, RNF4, ROCK1, RPS6KB1, RREB1, S1PR1, SCN1B, SEC24B, SGK1, SLC10A2, SLC12A4, SLC14A1, SLC16A3, SLC16A6, SLC17A4,
SLC20A2, SLC26A4, SLC31A2, SLC39A1, SLC3A2, SLCO2B1, SMARCE1, SNAPC3, SORL1, SOX30, SP110, SPTAN1, SRRM1, SSBP2, SSX4, STAT5A, TAF10, TAF12, TAOK2, TAP2, TARDBP, TFAM, TG, TGFBR3, THAP12,
TIMM17A, TIMM17B, TLE1, TLR3, TLX2, TMED10, TNFRSF17, TNFSF10, TOP2B, TRIM25, TRPC5, TTR, TYK2, UBN1, ULK1, USP22, VAPB, WT1, XK, YBX3, ZBTB17, ZNF219, ZNF263

Signature: Breast_Rizki08_204genes
Table 1. Attribute profile clustering of differentially expressed genes between S3-C and T4-2 NOTE: The titles (e.g.  transport  kinase  etc.) describe the most common gene function in each class; the ratio of genes in the class that fit this functional definition is shown in parentheses. For each gene  the row of information contains the GenBank number (e.g.  NM_005050)  gene name (e.g.  ABCD4)  the mean value of the ratio of T4-2/S3-C expression over four microarray experiments (e.g.  0.15)  and t-test penalized P value (P < 0.05).
